D-glutamate oxidase activity
Mus musculus, Gene Ontology annotations

Catalysis of the reaction: D-glutamate + H2O + O2 = 2-oxoglutarate + H2O2 + NH4+.

Identifier: GO:0047821
Parent terms: is a D-amino-acid oxidase activity
Aspect: molecular function
Evidence codes: EXP inferred from experiment; IEA electronic annotation; ISO sequence orthology

Genes annotated directly (1):
- Ddo (D-aspartate oxidase): enables, EXP PMID:32553892; IEA; ISO
